Structure: main olfactory bulb (part 5 of 8)
Species: Mus musculus
Database: Alliance of Genome Resources curated wild-type expression
Identifier: EMAPA:32809
Parent terms: part of olfactory lobe
Child terms with annotated genes: nucleus of lateral olfactory tract (15); main olfactory bulb subependymal zone (12); taenia tecta (13); main olfactory bulb layer (474)
Aspect: anatomical structure

Genes expressed here, continued:
- Lpar3: (TS28, RNA in situ) PMID:16602821; (TS23, RNA in situ) PMID:16602821
- Lpar4: (TS26, RT-PCR) PMID:30847983; (TS28, western) PMID:41411209; 5 more
- Lpar6: (TS28, RT-PCR) PMID:30847983; (TS28, RNA in situ) PMID:30847983; 4 more
- Lpcat4 (lysophosphatidylcholine acyltransferase 4): (TS22, RNA in situ) PMID:14681479
- Lrfn2: (TS28, RNA in situ) PMID:16602821; (TS23, RNA in situ) PMID:16602821
- Lrfn5 (leucine rich repeat and fibronectin type III domain containing 5): (TS28, RNA in situ) PMID:16602821; (TS23, RNA in situ) PMID:16602821
- Lrig1 (leucine-rich repeats and immunoglobulin-like domains 1): (TS22, RNA in situ) PMID:14681479
- Lrig2 (leucine-rich repeats and immunoglobulin-like domains 2): (TS22, RNA in situ) PMID:26651291; (TS23, RNA in situ) PMID:16602821; 1 more
- Lrig3: (TS22, RNA in situ) PMID:26651291; (TS28, RNA in situ) PMID:16602821; 1 more
- Lrp10: (TS23, RNA in situ) PMID:16602821; (TS28, RNA in situ) PMID:16602821
- Lrp12: (TS28, RNA in situ) PMID:16602821; (TS23, RNA in situ) PMID:16602821
- Lrp4: (TS26, RT-PCR) PMID:30352686
- Lrp5: (TS22, RNA in situ) PMID:14681479; (TS22, RNA in situ) PMID:17953485
- Lrp6: (TS22, RNA in situ) PMID:14681479
- Lrpap1: (TS23, RNA in situ) PMID:16602821; (TS28, RNA in situ) PMID:16602821
- Lrrc14: (TS23, RNA in situ) PMID:19720120
- Lrrc3: (TS22, RNA in situ) PMID:14681479
- Lrrc4: (TS28, RNA in situ) PMID:16602821; (TS23, RNA in situ) PMID:16602821
- Lrrc47: (TS23, RNA in situ) PMID:16602821; (TS28, RNA in situ) PMID:16602821
- Lrrk1: (TS28, RNA in situ) PMID:23675505
- Lrrk2: (TS28, RNA in situ) PMID:20403420; (TS28, RNA in situ) PMID:23675505; 2 more
- Lrrn3: (TS23, RNA in situ) PMID:16602821; (TS28, RNA in situ) PMID:16602821
- Lrrtm1: (TS28, RNA in situ) PMID:16602821
- Lrrtm3: (TS28, RNA in situ) PMID:26776509; (TS28, RT-PCR) PMID:17098871; 3 more
- Lrrtm4: (TS28, RNA in situ) PMID:26776509; (TS26, RNA in situ) PMID:26776509; 1 more
- Lsamp: (TS28, RNA in situ) PMID:9221918; (TS22, RNA in situ) PMID:14681479
- Lsm4: (TS27, RNA in situ) PMID:16033648
- Lsm7: (TS27, RNA in situ) PMID:16033648
- Lss: (TS22, RNA in situ) PMID:14681479
- Lta4h: (TS22, RNA in situ) PMID:14681479
- Ltbr: (TS28, RT-PCR)
- Luc7l3: (TS23, RNA in situ) PMID:16602821; (TS28, RNA in situ) PMID:16602821
- Ly6h: (TS28, RNA in situ) PMID:16602821; (TS23, RNA in situ) PMID:16602821
- Ly6k: (TS28, RNA in situ) PMID:16602821
- Lyn: (TS28, RT-PCR)
- Lynx1: (TS23, RNA in situ) PMID:16602821; (TS28, RNA in situ) PMID:16602821
- Lypd1: (TS22, RNA in situ) PMID:34321999
- Lypd6: (TS28, RNA in situ) PMID:16602821; (TS23, RNA in situ) PMID:16602821
- Lypla2: (TS22, RNA in situ) PMID:14681479
- Lztr1: (TS22, RNA in situ) PMID:14681479
- Lzts3 (leucine zipper, putative tumor suppressor family member 3): (TS23, RNA in situ) PMID:16602821; (TS28, RNA in situ) PMID:16602821
- Macf1 (microtubule-actin crosslinking factor 1): (TS28, RNA in situ) PMID:16602821; (TS23, RNA in situ) PMID:16602821; 1 more
- Macrod2: (TS28, western) PMID:30227424
- Macroh2a1: (TS22, RNA in situ) PMID:14681479; (TS28, RNA in situ) PMID:16602821; 1 more
- Mafa: (TS22, knock-in reporter) PMID:20213756
- Mafb: (TS22, RNA in situ) PMID:14681479; (TS23, RNA in situ) PMID:21194568
- Mafg: (TS22, RNA in situ) PMID:14681479
- Mag: (TS28, RT-PCR)
- Mageh1: (TS22, RNA in situ) PMID:14681479
- Mak16: (TS27, RNA in situ) PMID:16033648
- Malat1: (TS28, RNA in situ) PMID:16602821; (TS23, RNA in situ) PMID:16602821
- Man1a2: (TS22, RNA in situ) PMID:14681479; (TS23, RNA in situ) PMID:16602821; 1 more
- Man2b1: (TS22, RNA in situ) PMID:14681479
- Manf: (TS23, RNA in situ) PMID:16602821; (TS28, RNA in situ) PMID:16602821; 1 more
- Mansc1: (TS22, RNA in situ) PMID:14681479
- Maoa (monoamine oxidase A): (TS22, RNA in situ) PMID:14681479; (TS23, RNA in situ) PMID:16602821; 1 more
- Maob: (TS28, RNA in situ) PMID:16602821; (TS23, RNA in situ) PMID:16602821
- Map1b: (TS23, RNA in situ) PMID:16602821; (TS28, RNA in situ) PMID:16602821
- Map1lc3a: (TS22, RT-PCR) PMID:22240590; (TS23, RT-PCR) PMID:22240590; 1 more
- Map2: (TS28, immunohistochemistry) PMID:17278136; (TS28, RNA in situ) PMID:16602821; 1 more
- Map2k1 (mitogen-activated protein kinase kinase 1): (TS22, RNA in situ) PMID:14681479
- Map2k2: (TS22, RNA in situ) PMID:14681479
- Map2k3: (TS22, RNA in situ) PMID:14681479
- Map2k4: (TS22, RNA in situ) PMID:14681479; (TS28, RNA in situ) PMID:10095085
- Map2k6: (TS22, RNA in situ) PMID:14681479; (TS28, RT-PCR)
- Map3k1: (TS28, RT-PCR)
- Map3k12: (TS22, RNA in situ) PMID:14681479
- Map3k14: (TS22, RNA in situ) PMID:14681479
- Map3k2: (TS23, RNA in situ) PMID:16602821; (TS22, RNA in situ) PMID:14681479; 1 more
- Map3k5: (TS22, RNA in situ) PMID:14681479; (TS23, RNA in situ) PMID:16602821
- Map4k2: (TS28, RT-PCR)
- Map4k3: (TS22, RNA in situ) PMID:14681479
- Mapk1: (TS28, RT-PCR); (TS22, RNA in situ) PMID:14681479
- Mapk10: (TS23, RNA in situ) PMID:16602821; (TS28, RNA in situ) PMID:16602821
- Mapk3: (TS28, RT-PCR); (TS22, RNA in situ) PMID:14681479
- Mapk6 (mitogen-activated protein kinase 6): (TS22, RNA in situ) PMID:14681479
- Mapk8ip2: (TS22, RNA in situ) PMID:14681479
- Mapk8ip3: (TS28, western) PMID:10629060
- Mapkapk2 (MAP kinase-activated protein kinase 2): (TS28, RT-PCR)
- Mapkbp1: (TS22, RNA in situ) PMID:14681479; (TS28, RNA in situ) PMID:16602821; 1 more
- Mapre1: (TS28, RT-PCR)
- Marcks: (TS25, immunohistochemistry) PMID:12888215
- Marcksl1: (TS22, RNA in situ) PMID:14681479; (TS23, RNA in situ) PMID:16602821; 1 more
- Mars1: (TS22, RNA in situ) PMID:14681479
- Mast2: (TS28, RNA in situ) PMID:16602821; (TS23, RNA in situ) PMID:16602821
- Mau2: (TS22, RNA in situ) PMID:14681479
- Mbd1: (TS28, RNA in situ) PMID:16602821; (TS23, RNA in situ) PMID:16602821
- Mbd2: (TS28, RNA in situ) PMID:16602821; (TS23, RNA in situ) PMID:16602821
- Mbd3: (TS28, RNA in situ) PMID:16602821
- Mbd4: (TS28, RNA in situ) PMID:16602821; (TS23, RNA in situ) PMID:16602821
- Mbd5: (TS28, knock-in reporter) PMID:25001218
- Mbip: (TS22, RT-PCR) PMID:18799682
- Mbnl2: (TS26, RNA in situ) PMID:21194568; (TS28, RNA in situ) PMID:15226823; 1 more
- Mboat2: (TS22, RNA in situ) PMID:14681479
- Mboat7: (TS22, RNA in situ) PMID:14681479
- Mc3r: (TS28, RNA in situ) PMID:16602821; (TS23, RNA in situ) PMID:16602821
- Mccc1: (TS22, RNA in situ) PMID:14681479
- Mcfd2: (TS23, RNA in situ) PMID:16602821; (TS28, RNA in situ) PMID:16602821
- Mcl1: (TS28, RT-PCR)
- Mcm5: (TS22, RNA in situ) PMID:14681479
- Mcm7: (TS22, RNA in situ) PMID:14681479; (TS28, RT-PCR)
- Mdh1: (TS22, RNA in situ) PMID:14681479
- Mdh2: (TS22, RNA in situ) PMID:14681479
- Mdk: (TS22, RNA in situ) PMID:14681479; (TS28, RNA in situ) PMID:16602821
- Mdm2: (TS28, RT-PCR)
- Me1: (TS22, RNA in situ) PMID:14681479
- Me2: (TS22, RNA in situ) PMID:14681479
- Me3: (TS22, RNA in situ) PMID:14681479
- Mea1: (TS28, RT-PCR)
- Mecp2: (TS22, RNA in situ) PMID:14681479; (TS28, RNA in situ) PMID:15780747; 4 more
- Med1: (TS23, RNA in situ) PMID:12270043; (TS23, RNA in situ) PMID:16602821; 3 more
- Med14: (TS22, RNA in situ) PMID:14681479
- Med15: (TS28, RT-PCR) PMID:14614146
- Med26: (TS28, RNA in situ) PMID:16602821
- Medag: (TS28, RNA in situ) PMID:16602821
- Mef2a: (TS28, northern) PMID:9013788
- Mef2b: (TS27, RNA in situ) PMID:15618518
- Mef2c: (TS28, RNA in situ) PMID:16602821; (TS28, northern) PMID:9013788; 4 more
- Mef2d: (TS28, RNA in situ) PMID:8614558; (TS28, northern) PMID:9013788
- Meg3: (TS27, RNA in situ) PMID:16356785
- Megf8: (TS27, RNA in situ) PMID:24052814
- Megf9: (TS28, RT-PCR) PMID:16981854; (TS28, immunohistochemistry) PMID:16981854
- Meis1: (TS28, RNA in situ) PMID:16602821
- Meis2: (TS26, RNA in situ) PMID:21194568; (TS23, RNA in situ) PMID:21194568; 1 more
- Melk: (TS22, RNA in situ) PMID:14681479
- Memo1: (TS22, RNA in situ) PMID:14681479
- Mertk: (TS23, RNA in situ) PMID:16602821; (TS28, RNA in situ) PMID:16602821
- Mesp1: (TS27, RNA in situ) PMID:15618518
- Met: (TS23, RNA in situ) PMID:16602821
- Metrnl: (TS23, RNA in situ) PMID:16602821; (TS28, RNA in situ) PMID:16602821
- Mettl2: (TS23, RNA in situ) PMID:16602821; (TS28, RNA in situ) PMID:16602821
- Mettl22: (TS28, RNA in situ) PMID:16602821
- Mex3a (mex3 RNA binding family member A): (TS26, RNA in situ) PMID:33072742; (TS27, RNA in situ) PMID:16033648
- Mfap2 (microfibrillar-associated protein 2): (TS28, RNA in situ) PMID:16602821; (TS23, RNA in situ) PMID:16602821
- Mfsd11 (major facilitator superfamily domain containing 11): (TS28, RT-PCR) PMID:27272503
- Mgat5: (TS22, RNA in situ) PMID:14681479
- Mgat5b: (TS28, RNA in situ) PMID:24105809
- Mgst1: (TS22, RNA in situ) PMID:14681479
- Mgst3: (TS22, RNA in situ) PMID:14681479
- Mid1: (TS28, RNA in situ) PMID:24194544; (TS27, RNA in situ) PMID:24194544
- Mid2: (TS22, RNA in situ) PMID:14681479
- Mif: (TS23, RNA in situ) PMID:16602821; (TS28, RNA in situ) PMID:16602821; 1 more
- Mip: (TS28, RT-PCR)
- Mir3099: (TS28, RT-PCR) PMID:21466694
- Mir344c: (TS28, RNA in situ) PMID:27034842
- Mir370: (TS23, RNA in situ) PMID:23399934
- Mir9-2hg: (TS28, RNA in situ) PMID:25209608
- Mirc13: (TS26, knock-in reporter) PMID:22570807
- Mirc35hg: (TS28, knock-in reporter) PMID:23341629
- Mirg: (TS23, RNA in situ) PMID:22033866
- Mis18a (MIS18 kinetochore protein A): (TS22, RNA in situ) PMID:14681479
- Mitf: (TS28, RT-PCR)
- Mki67: (TS23, immunohistochemistry) PMID:12368262; (TS27, immunohistochemistry) PMID:28766996; 2 more
- Mlst8: (TS23, RNA in situ) PMID:16602821; (TS28, RNA in situ) PMID:16602821
- Mlycd: (TS22, RNA in situ) PMID:14681479
- Mm2pr: (TS28, RNA in situ) PMID:16602821; (TS23, RNA in situ) PMID:16602821
- Mme: (TS28, RT-PCR)
- Mmp15: (TS22, RNA in situ) PMID:14681479
- Mmp16: (TS28, RT-PCR)
- Mmp17: (TS22, RT-PCR) PMID:28926609; (TS28, RT-PCR)
- Mmp24: (TS28, immunohistochemistry) PMID:11714638; (TS28, RNA in situ) PMID:11714638
- Mnat1: (TS28, RT-PCR)
- Mndal: (TS28, RNA in situ) PMID:16602821; (TS23, RNA in situ) PMID:16602821
- Mns1: (TS28, RT-PCR)
- Mobp: (TS28, RNA in situ) PMID:16602821; (TS28, RNA in situ) PMID:9272636
- Mpc1: (TS28, RNA in situ) PMID:16602821
- Mpdz: (TS28, RNA in situ) PMID:16602821; (TS23, RNA in situ) PMID:16602821
- Mpl: (TS28, immunohistochemistry) PMID:20667107; (TS26, immunohistochemistry) PMID:20667107; 1 more
- Mrpl15: (TS28, RNA in situ) PMID:16602821; (TS23, RNA in situ) PMID:16602821
- Mrpl40: (TS28, RT-PCR) PMID:14614146
- Mrpl44: (TS27, RNA in situ) PMID:16033648
- Mrpl49: (TS28, RNA in situ) PMID:16602821; (TS23, RNA in situ) PMID:16602821
- Mrpl58: (TS28, RNA in situ) PMID:16602821; (TS23, RNA in situ) PMID:16602821
- Mrps16: (TS23, RNA in situ) PMID:16602821; (TS28, RNA in situ) PMID:16602821
- Mrps17: (TS27, RNA in situ) PMID:15618518
- Mrps22: (TS23, RNA in situ) PMID:16602821; (TS28, RNA in situ) PMID:16602821
- Mrtfa: (TS28, RNA in situ) PMID:16945101
- Ms4a1: (TS28, RNA in situ) PMID:16602821
- Ms4a3 (membrane-spanning 4-domains, subfamily A, member 3): (TS24, immunohistochemistry) PMID:15704002
- Msi1: (TS27, RNA in situ) PMID:16033648; (TS28, northern) PMID:8660864; 1 more
- Msi2: (TS28, RNA in situ) PMID:16602821; (TS27, RNA in situ) PMID:16033648
- Msmo1: (TS22, RNA in situ) PMID:14681479; (TS28, RNA in situ) PMID:16602821; 1 more
- Msn: (TS28, RNA in situ) PMID:23229862
- Msto1: (TS22, RNA in situ) PMID:14681479
- Msx1: (TS28, RNA in situ) PMID:16602821
- mt-Nd3: (TS28, RT-PCR)
- mt-Nd5: (TS28, RNA in situ) PMID:16602821; (TS23, RNA in situ) PMID:16602821
- Mta2: (TS27, RNA in situ) PMID:15618518
- Mtap: (TS22, RNA in situ) PMID:14681479
- Mtcl3: (TS22, RNA in situ) PMID:14681479
- Mtcp1: (TS28, RT-PCR)
- Mtf2: (TS22, RNA in situ) PMID:14681479
- Mthfd1: (TS22, RNA in situ) PMID:14681479
- Mthfd1l: (TS22, RNA in situ) PMID:14681479
- Mthfd2: (TS22, RNA in situ) PMID:14681479
- Mthfr: (TS23, RNA in situ) PMID:16602821; (TS28, RNA in situ) PMID:16602821
- Mthfs (5, 10-methenyltetrahydrofolate synthetase): (TS22, RNA in situ) PMID:14681479
- Mthfsl (5, 10-methenyltetrahydrofolate synthetase-like): (TS22, RNA in situ) PMID:14681479
- Mtmr1: (TS28, RT-PCR); (TS22, RNA in situ) PMID:14681479
- Mtmr2: (TS28, RT-PCR)
- Mtmr6: (TS22, RNA in situ) PMID:14681479
- Mtmr7: (TS22, RNA in situ) PMID:14681479; (TS28, RNA in situ) PMID:16602821
- Mtor: (TS28, RNA in situ) PMID:16602821
- Mtpn: (TS22, RNA in situ) PMID:14681479; (TS23, RNA in situ) PMID:21194568
- Mupc: (TS22, RNA in situ) PMID:14681479
- Mvk: (TS22, RNA in situ) PMID:14681479
- Mxd1: (TS22, RNA in situ) PMID:14681479
- Myb: (TS28, RNA in situ) PMID:16602821; (TS22, RNA in situ) PMID:14681479
- Myc: (TS23, RNA in situ) PMID:16602821; (TS28, RNA in situ) PMID:16602821
- Mycl: (TS27, RNA in situ) PMID:15618518
- Mycn: (TS23, RNA in situ) PMID:16602821; (TS28, RNA in situ) PMID:16602821
- Myef2: (TS27, RNA in situ) PMID:16033648
- Myh11: (TS28, RT-PCR)
- Myl4: (TS28, RT-PCR)
- Myl6: (TS28, RT-PCR)
- Mylip (myosin regulatory light chain interacting protein): (TS22, RNA in situ) PMID:14681479
- Mylk: (TS28, RNA in situ) PMID:16602821; (TS23, RNA in situ) PMID:16602821
- Myo10: (TS28, RNA in situ) PMID:16602821
- Myo1b: (TS23, RNA in situ) PMID:16602821; (TS28, RNA in situ) PMID:16602821
- Myo5a: (TS28, RNA in situ) PMID:16602821; (TS23, RNA in situ) PMID:16602821
- Myo7a: (TS28, RNA in situ) PMID:16602821; (TS23, RNA in situ) PMID:16602821; 1 more
- Myt1l: (TS23, RNA in situ) PMID:16602821; (TS28, RNA in situ) PMID:16602821
- Naa15: (TS27, RNA in situ) PMID:11297529
- Naa20: (TS28, western) PMID:22101279; (TS22, immunohistochemistry) PMID:22101279
- Naa25: (TS28, western) PMID:22101279; (TS22, immunohistochemistry) PMID:22101279
- Nae1: (TS23, RNA in situ) PMID:16602821; (TS28, RNA in situ) PMID:16602821
- Nagk (N-acetylglucosamine kinase): (TS22, RNA in situ) PMID:14681479
- Naip5: (TS28, RNA in situ) PMID:16602821
- Nampt: (TS22, RNA in situ) PMID:14681479
- Nanos1: (TS28, RNA in situ) PMID:16602821; (TS23, RNA in situ) PMID:16602821
- Napa: (TS23, RNA in situ) PMID:16602821; (TS28, RNA in situ) PMID:16602821
- Nars1: (TS22, RNA in situ) PMID:14681479
- Nav1: (TS28, RNA in situ) PMID:15797708
- Nav2: (TS27, RNA in situ) PMID:32081718; (TS28, RNA in situ) PMID:32081718; 1 more
- Naxe: (TS23, RNA in situ) PMID:16602821; (TS28, RNA in situ) PMID:16602821
- Nbr1: (TS23, RNA in situ) PMID:16602821; (TS28, RNA in situ) PMID:16602821
- Ncam1: (TS28, immunohistochemistry) PMID:19580868; (TS28, immunohistochemistry) PMID:23090063; 17 more
- Ncam2: (TS27, immunohistochemistry) PMID:17715346; (TS22, RNA in situ) PMID:14681479; 3 more
- Ncan: (TS28, immunohistochemistry) PMID:10861539
- Ncdn: (TS22, RNA in situ) PMID:34321999
- Ncf1: (TS22, RNA in situ) PMID:14681479
- Nck2: (TS28, RNA in situ) PMID:16602821; (TS23, RNA in situ) PMID:16602821
- Nckap1: (TS23, RNA in situ) PMID:16602821; (TS28, RNA in situ) PMID:16602821
- Nckap5l: (TS23, RNA in situ) PMID:16602821; (TS28, RNA in situ) PMID:16602821
- Nckipsd: (TS28, RNA in situ) PMID:16602821; (TS23, RNA in situ) PMID:16602821
- Ncoa1: (TS27, RNA in situ) PMID:15618518
- Ncoa2 (nuclear receptor coactivator 2): (TS23, RNA in situ) PMID:16602821; (TS28, RNA in situ) PMID:16602821
- Ncoa3: (TS27, RNA in situ) PMID:16033648
- Ncoa6: (TS22, RNA in situ) PMID:14681479; (TS23, RNA in situ) PMID:16602821; 2 more
- Ncor1: (TS28, RNA in situ) PMID:16602821; (TS23, RNA in situ) PMID:16602821
- Ncs1 (neuronal calcium sensor 1): (TS28, western) PMID:9030700
- Ndel1 (nudE neurodevelopment protein 1 like 1): (TS22, RNA in situ) PMID:14681479
- Ndfip2 (Nedd4 family interacting protein 2): (TS23, RNA in situ) PMID:16602821; (TS28, RNA in situ) PMID:16602821
- Ndn: (TS27, immunohistochemistry) PMID:14643685; (TS22, RNA in situ) PMID:14681479; 2 more
- Ndp: (TS22, RNA in situ) PMID:34321999; (TS23, knock-in reporter) PMID:21055480
- Ndrg1: (TS27, RNA in situ) PMID:15618518
- Ndrg2: (TS22, RNA in situ) PMID:14681479
- Ndrg4: (TS28, RNA in situ) PMID:16602821
- Ndst1: (TS22, RNA in situ) PMID:14681479
- Ndst3: (TS23, RNA in situ) PMID:16602821; (TS28, RNA in situ) PMID:16602821; 1 more
- Ndst4: (TS22, RNA in situ) PMID:14681479
- Ndufa1: (TS22, RNA in situ) PMID:14681479
- Ndufa10 (NADH:ubiquinone oxidoreductase subunit A10): (TS22, RNA in situ) PMID:14681479
- Ndufa12: (TS22, RNA in situ) PMID:14681479
- Ndufa13: (TS28, RNA in situ) PMID:16602821; (TS22, RNA in situ) PMID:14681479
- Ndufa5: (TS22, RNA in situ) PMID:14681479
- Ndufa9: (TS22, RNA in situ) PMID:14681479
- Ndufb10: (TS22, RNA in situ) PMID:14681479
- Ndufb11: (TS28, RNA in situ) PMID:16602821; (TS23, RNA in situ) PMID:16602821
- Ndufb8: (TS22, RNA in situ) PMID:14681479
- Ndufc2: (TS22, RNA in situ) PMID:14681479
- Ndufs1: (TS22, RNA in situ) PMID:14681479
- Ndufs2: (TS22, RNA in situ) PMID:14681479
- Ndufs3: (TS22, RNA in situ) PMID:14681479
- Ndufs4: (TS22, RNA in situ) PMID:14681479
- Ndufs5: (TS22, RNA in situ) PMID:14681479
- Ndufv3: (TS22, RNA in situ) PMID:14681479
- Nectin3: (TS28, RNA in situ) PMID:16602821; (TS23, RNA in situ) PMID:16602821
- Nedd4l: (TS23, RNA in situ) PMID:16602821; (TS28, RNA in situ) PMID:16602821
- Nedd8: (TS23, RNA in situ) PMID:16602821; (TS28, RNA in situ) PMID:16602821
- Nefh: (TS28, RT-PCR)
- Nefl: (TS28, RT-PCR)
- Nefm: (TS28, RT-PCR); (TS28, immunohistochemistry) PMID:19580868
- Negr1: (TS22, RNA in situ) PMID:14681479
- Neil3: (TS28, RT-PCR) PMID:19426544; (TS26, RT-PCR) PMID:19426544
- Nek6: (TS22, RNA in situ) PMID:14681479
- Nek7: (TS22, RNA in situ) PMID:14681479
- Nelfcd: (TS23, RNA in situ) PMID:21194568
- Nell2: (TS22, RNA in situ) PMID:30881290
- Neo1: (TS22, RNA in situ) PMID:14681479
- Nes: (TS22, immunohistochemistry) PMID:26712358; (TS22, immunohistochemistry) PMID:19853839; 5 more
- Neto1 (neuropilin (NRP) and tolloid (TLL)-like 1): (TS22, RNA in situ) PMID:34321999; (TS28, RNA in situ) PMID:15464227
- Neto2: (TS28, RNA in situ) PMID:15464227; (TS28, RNA in situ) PMID:16602821; 1 more
- Neurl1b: (TS28, RT-PCR) PMID:19723503; (TS28, RNA in situ) PMID:19723503
- Neurod1: (TS22, RT-PCR) PMID:22240590; (TS23, RT-PCR) PMID:22240590; 4 more
- Neurod4: (TS28, RNA in situ) PMID:16602821; (TS22, RNA in situ) PMID:17953485; 1 more
- Neurod6: (TS22, RNA in situ) PMID:14681479; (TS22, RNA in situ) PMID:17953485; 2 more
- Neurog1: (TS23, RT-PCR) PMID:22240590; (TS22, RNA in situ) PMID:14681479; 3 more
- Neurog2: (TS26, RT-PCR) PMID:19302145; (TS22, RT-PCR) PMID:19302145; 6 more
- Neurog3: (TS22, RNA in situ) PMID:14681479
- Nexmif: (TS27, RNA in situ) PMID:19524067; (TS28, RNA in situ) PMID:19524067
- Nf1 (neurofibromin 1): (TS28, RT-PCR)
- Nf2: (TS22, RNA in situ) PMID:14681479
- Nfe2l1: (TS27, RNA in situ) PMID:15618518
- Nfe2l2: (TS22, RNA in situ) PMID:14681479
- Nfia (nuclear factor I/A): (TS28, immunohistochemistry) PMID:22886731; (TS22, RNA in situ) PMID:14681479; 2 more
- Nfib: (TS26, immunohistochemistry) PMID:22886731; (TS28, immunohistochemistry) PMID:22886731
- Nfil3: (TS23, RNA in situ) PMID:16602821; (TS22, RNA in situ) PMID:34321999; 2 more
- Nfix (nuclear factor I/X): (TS22, RNA in situ) PMID:14681479; (TS26, RNA in situ) PMID:21194568
- Nfkb1: (TS22, RNA in situ) PMID:14681479
- Nfkbie (nuclear factor of kappa light polypeptide gene enhancer in B cells inhibitor, epsilon): (TS27, RNA in situ) PMID:15618518
- Nfs1: (TS23, RNA in situ) PMID:16602821; (TS28, RNA in situ) PMID:16602821
- Nfu1: (TS28, RNA in situ) PMID:12915448
- Ngf: (TS28, RT-PCR)
- Ngfr: (TS22, immunohistochemistry) PMID:20881139; (TS23, immunohistochemistry) PMID:11027230; 3 more
- Nhlh1: (TS27, RNA in situ) PMID:15618518
- Nhlh2: (TS27, RNA in situ) PMID:15618518
- Nhlrc2: (TS23, RNA in situ) PMID:16602821; (TS28, RNA in situ) PMID:16602821
- Nhs: (TS27, knock-in reporter) PMID:14564667
- Nid1: (TS28, RT-PCR)
- Nid2: (TS22, RNA in situ) PMID:12243745
- Nin: (TS28, knock-in reporter) PMID:24194600
- Nipa1: (TS24, RNA in situ) PMID:20029941; (TS26, RNA in situ) PMID:20029941; 2 more
- Nisch: (TS28, RNA in situ) PMID:16602821
- Nkain1: (TS28, RNA in situ) PMID:15226823
- Nkain3: (TS23, RNA in situ) PMID:16602821; (TS28, RNA in situ) PMID:16602821
- Nkain4: (TS22, RNA in situ) PMID:14681479; (TS28, RNA in situ) PMID:16602821; 1 more
- Nkd1: (TS23, RNA in situ) PMID:16602821; (TS28, RNA in situ) PMID:16602821
- Nkd2: (TS28, RNA in situ) PMID:16602821; (TS23, RNA in situ) PMID:16602821
- Nkx2-1 (NK2 homeobox 1): (TS23, RNA in situ) PMID:16602821; (TS22, RT-PCR) PMID:18799682; 1 more
- Nkx2-4: (TS22, RNA in situ) PMID:14681479
- Nkx3-2: (TS23, RNA in situ) PMID:16602821; (TS28, RNA in situ) PMID:16602821
- Nlgn3 (neuroligin 3): (TS23, RNA in situ) PMID:16602821; (TS28, RNA in situ) PMID:16602821
- Nlrp3: (TS23, RNA in situ) PMID:16602821; (TS28, RNA in situ) PMID:16602821
- Nme1: (TS22, RNA in situ) PMID:14681479; (TS26, RNA in situ) PMID:16082520; 2 more
- Nme2: (TS23, RNA in situ) PMID:16082520; (TS26, RNA in situ) PMID:16082520; 1 more
- Nme3: (TS26, RNA in situ) PMID:16082520; (TS23, RNA in situ) PMID:16082520
- Nme7: (TS22, RNA in situ) PMID:14681479
- Nmnat2: (TS22, RNA in situ) PMID:14681479
- Nnat: (TS23, RNA in situ) PMID:16602821; (TS28, RNA in situ) PMID:16602821
- Noct: (TS23, RNA in situ) PMID:16602821; (TS28, RNA in situ) PMID:16602821
- Nol8: (TS27, RNA in situ) PMID:16033648
- Nomo1: (TS28, RNA in situ) PMID:16602821; (TS23, RNA in situ) PMID:16602821
- Nono (non-POU-domain-containing, octamer binding protein): (TS27, RNA in situ) PMID:16033648
- Nos1: (TS22, RNA in situ) PMID:14681479; (TS28, RNA in situ) PMID:16602821; 2 more
- Nos2: (TS28, RT-PCR)
- Nos3: (TS23, RT-PCR) PMID:29031735; (TS22, RNA in situ) PMID:14681479; 3 more
- Notch1: (TS28, RT-PCR)
- Notch2: (TS23, RNA in situ) PMID:16602821; (TS28, RT-PCR); 1 more
- Notch3: (TS23, RNA in situ) PMID:16602821; (TS28, RT-PCR); 2 more
- Notch4: (TS23, RNA in situ) PMID:16602821; (TS28, RNA in situ) PMID:16602821; 1 more
- Nova1: (TS28, RNA in situ) PMID:16602821; (TS28, RT-PCR) PMID:22258141
- Nova2: (TS28, RNA in situ) PMID:16602821; (TS27, RNA in situ) PMID:16033648; 2 more
- Npas1: (TS24, immunohistochemistry) PMID:15635607
- Npepps (aminopeptidase puromycin sensitive): (TS22, RNA in situ) PMID:14681479
- Npr2: (TS22, RNA in situ) PMID:14681479
- Npr3: (TS23, RNA in situ) PMID:16602821; (TS28, RNA in situ) PMID:16602821
- Npsr1: (TS28, knock-in reporter) PMID:24194600
- Nptx1: (TS23, RNA in situ) PMID:16602821; (TS28, RNA in situ) PMID:16602821
- Npy2r: (TS28, RNA in situ) PMID:16602821
- Npy5r: (TS28, RNA in situ) PMID:16602821
- Nqo1 (NAD(P)H dehydrogenase, quinone 1): (TS28, immunohistochemistry) PMID:17715346; (TS26, immunohistochemistry) PMID:17715346; 2 more
- Nr1d2: (TS22, RNA in situ) PMID:14681479
- Nr2c2: (TS24, RNA in situ) PMID:9694834; (TS28, RT-PCR)
- Nr2e1: (TS22, RNA in situ) PMID:14681479; (TS22, RNA in situ) PMID:17953485
- Nr2f2: (TS23, RNA in situ) PMID:16602821; (TS28, RNA in situ) PMID:16602821; 1 more
- Nr2f6: (TS22, RNA in situ) PMID:14681479; (TS28, RNA in situ) PMID:16602821; 1 more
- Nr3c1: (TS23, RNA in situ) PMID:16602821; (TS28, RNA in situ) PMID:16602821; 1 more
- Nr4a1: (TS27, RNA in situ) PMID:15618518
- Nr4a2: (TS28, RNA in situ) PMID:16602821
- Nras (Nras proto-oncogene, GTPase): (TS23, RNA in situ) PMID:16602821; (TS28, RNA in situ) PMID:16602821
- Nrbp2: (TS28, western) PMID:18619852; (TS28, immunohistochemistry) PMID:18619852
- Nrcam (neuronal cell adhesion molecule): (TS27, immunohistochemistry) PMID:11329126; (TS22, RNA in situ) PMID:14681479
- Nrep: (TS28, RNA in situ) PMID:16602821; (TS22, RNA in situ) PMID:34321999
- Nrf1: (TS23, RNA in situ) PMID:21194568
- Nrg4: (TS27, RT-PCR) PMID:29317193
- Nrgn: (TS28, RT-PCR) PMID:20693275
- Nrgnos: (TS25, RNA in situ) PMID:20693275; (TS23, RNA in situ) PMID:20693275; 2 more
- Nrip1: (TS22, RNA in situ) PMID:14681479; (TS23, RNA in situ) PMID:16602821; 1 more
- Nrip3: (TS22, RNA in situ) PMID:34321999
- Nrk (Nik related kinase): (TS22, RNA in situ) PMID:34321999
- Nrn1 (neuritin 1): (TS22, RNA in situ) PMID:32857879; (TS28, RT-PCR) PMID:18265009
- Nrn1l: (TS28, RT-PCR) PMID:18265009
- Nrp1: (TS24, RNA in situ) PMID:8748368; (TS24, RNA in situ) PMID:32857879; 11 more
- Nrp2: (TS23, RNA in situ) PMID:9331348; (TS23, RNA in situ) PMID:16602821; 1 more
- Nrsn1: (TS28, western) PMID:16527258
- Nrsn2: (TS28, western) PMID:16527258
- Nrtn: (TS23, RNA in situ) PMID:16602821; (TS28, RNA in situ) PMID:16602821
- Nsd2: (TS26, RNA in situ) PMID:21194568; (TS23, RNA in situ) PMID:21194568; 2 more
- Nsdhl: (TS22, RNA in situ) PMID:14681479
- Nsf (N-ethylmaleimide sensitive fusion protein): (TS22, RNA in situ) PMID:14681479; (TS23, RNA in situ) PMID:16602821; 1 more
- Nsfl1c: (TS23, RNA in situ) PMID:16602821; (TS28, RNA in situ) PMID:16602821
- Nsg1: (TS23, RNA in situ) PMID:16602821; (TS28, RNA in situ) PMID:16602821
- Nsmf: (TS28, RNA in situ) PMID:15018815; (TS28, RNA in situ) PMID:16602821; 1 more
- Nt5c2: (TS22, RNA in situ) PMID:14681479
- Nt5c3: (TS22, RNA in situ) PMID:14681479
- Nt5e: (TS28, RT-PCR)
- Ntan1: (TS28, RT-PCR); (TS22, RNA in situ) PMID:14681479
- Ntf3: (TS22, RNA in situ) PMID:14681479; (TS28, knock-in reporter) PMID:12815759
- Ntm: (TS22, RNA in situ) PMID:14681479; (TS28, RNA in situ) PMID:16602821
- Ntn1: (TS28, knock-in reporter) PMID:21545793; (TS28, RNA in situ) PMID:16602821
- Ntn4: (TS28, RNA in situ) PMID:16602821; (TS28, RT-PCR) PMID:11038171; 1 more
- Ntng1: (TS22, RNA in situ) PMID:11804778
- Ntrk1: (TS28, RNA in situ) PMID:16602821
- Ntrk2: (TS28, RNA in situ) PMID:16602821
- Ntrk3: (TS28, RNA in situ) PMID:16602821; (TS22, RNA in situ) PMID:14681479
- Nts: (TS23, RNA in situ) PMID:16602821; (TS28, RNA in situ) PMID:16602821; 2 more
- Ntsr1: (TS28, RNA in situ) PMID:16602821; (TS23, RNA in situ) PMID:16602821; 1 more
- Nucleolin: (TS27, RNA in situ) PMID:16033648
- Nudc: (TS22, RNA in situ) PMID:14681479
- Nudt2: (TS22, RNA in situ) PMID:14681479
- Nudt21: (TS28, RNA in situ) PMID:16602821; (TS23, RNA in situ) PMID:16602821; 2 more
- Nudt5: (TS22, RNA in situ) PMID:14681479
- Nudt9: (TS28, RNA in situ) PMID:16602821; (TS23, RNA in situ) PMID:16602821
- Nuf2: (TS22, RNA in situ) PMID:14681479
- Numb: (TS23, RNA in situ) PMID:16602821; (TS28, RNA in situ) PMID:16602821
- Numbl: (TS28, RNA in situ) PMID:16602821; (TS23, RNA in situ) PMID:16602821
- Nup50: (TS23, RNA in situ) PMID:16602821; (TS28, RNA in situ) PMID:16602821
- Nup88 (nucleoporin 88): (TS27, RNA in situ) PMID:16033648
- Nwd1: (TS28, RNA in situ) PMID:30004576
- Nxf1: (TS27, RNA in situ) PMID:16033648
- Nxf2: (TS27, RNA in situ) PMID:16033648
- Nxf7: (TS27, RNA in situ) PMID:16033648
- Nxn: (TS28, knock-in reporter) PMID:24194600
- Nxt1: (TS27, RNA in situ) PMID:16033648
- Oasl2 (2'-5' oligoadenylate synthetase-like 2): (TS28, RNA in situ) PMID:16602821
- Oat: (TS22, RNA in situ) PMID:14681479
- Oaz1: (TS28, RT-PCR)
- Ocln: (TS22, RNA in situ) PMID:14681479; (TS28, RT-PCR)
- Odc1: (TS23, RNA in situ) PMID:16602821; (TS22, RNA in situ) PMID:14681479; 1 more
- Ogdh: (TS22, RNA in situ) PMID:14681479
- Ogfrl1: (TS25, RNA in situ) PMID:21862448; (TS28, RNA in situ) PMID:21862448; 1 more
- Ogt: (TS22, RNA in situ) PMID:14681479
- Oip5os1: (TS28, RT-PCR) PMID:29887379
- Olfm1: (TS23, RNA in situ) PMID:16602821; (TS28, RNA in situ) PMID:16602821
- Olig1: (TS27, RNA in situ) PMID:11748136; (TS28, RNA in situ) PMID:16602821
- Olig2: (TS27, immunohistochemistry) PMID:21545793; (TS27, RNA in situ) PMID:15618518; 1 more
- Omp (olfactory marker protein): (TS27, immunohistochemistry) PMID:8221886; (TS28, RNA in situ) PMID:16602821; 6 more
- Onecut3: (TS22, RNA in situ) PMID:14681479
- Oosp2: (TS23, RNA in situ) PMID:16602821; (TS28, RNA in situ) PMID:16602821
- Opcml: (TS22, RNA in situ) PMID:34321999
- Ophn1: (TS28, RNA in situ) PMID:16602821; (TS22, RNA in situ) PMID:34321999; 1 more
- Opn1sw: (TS28, RT-PCR)
- Oprd1: (TS28, RT-PCR)
- Oprk1: (TS28, RT-PCR)
- Oprl1: (TS28, RT-PCR)
- Oprm1: (TS26, RNA in situ) PMID:9502813; (TS25, RNA in situ) PMID:9502813
- Optn: (TS22, RNA in situ) PMID:14681479; (TS22, RNA in situ) PMID:17953485
- Or10a4: (TS23, knock-in reporter) PMID:10559395; (TS27, knock-in reporter) PMID:22981605; 1 more
- Or13c7: (TS25, knock-in reporter) PMID:11860457; (TS23, knock-in reporter) PMID:11860457; 1 more
- Or13c7c: (TS23, knock-in reporter) PMID:11860457; (TS27, knock-in reporter) PMID:11860457; 1 more
- Or1e21: (TS28, RNA in situ) PMID:16602821; (TS23, RNA in situ) PMID:16602821
- Or2y7 (olfactory receptor family 2 subfamily Y member 7): (TS28, RNA in situ) PMID:16602821
- Or4e5: (TS27, knock-in reporter) PMID:22981605; (TS28, knock-in reporter) PMID:22981605
- Or5d18: (TS27, knock-in reporter) PMID:22981605; (TS28, knock-in reporter) PMID:22981605
- Or8b39: (TS23, RNA in situ) PMID:16602821; (TS28, RNA in situ) PMID:16602821
